Organism: Sus scrofa
Source: miEAA, MNDR mature

microRNAs (3):
ssc-miR-30c-5p ssc-miR-196b-5p ssc-miR-24-3p

microRNA set: Encephalitis japanese
